Transcription factor: FEZF1 (FEZ family zinc finger 1)
Species: Homo sapiens
Database: ChEA3 tissue library, retina
Content: genes co-expressed with the factor in samples of this tissue

Co-expressed genes (300):
TAFA3, DRD1, EPHB6, RP11-96L14.7, SLC6A1, LRTM1, CPNE6, DIRAS2, ATP8A2, AANAT, AMIGO1, ELMOD1, RTN4RL1, PAIP2B, WIF1, GABRR1, LRIT1, LBHD1, TCERG1L, LGALSL, SEPTIN4, SYNGR1, CABP4, ASB8, GRM1,
PLPP7, SLC32A1, RDH12, HPCAL4, AMPH, PSD, NECAP1, PRR35, SLC8A3, ARL3, DSCAML1, GABRG2, ADD1, DNAJC6, VOPP1, HLF, ARR3, REEP6, TMEM108, HCN1, CEP120, VSTM2A, KLHL8, HIPK1, LHFPL4,
CASZ1, PCBP3, DNAJC18, DOC2B, MADD, MYL4, PWWP2A, CAMK1D, SLC24A1, GUCA1C, SYNDIG1L, GAD1, DTX1, PACSIN1, GPR162, LNP1, GUCY1B1, RP5-1187M17.10, LAMP5, RETREG3, SGIP1, CAMTA1, MAK, LRIT2, GNAZ,
SYNPR, CIPC, ALDOC, PTPRN, CPEB3, TMCC2, GNAT1, ZFR2, SCAMP5, SLC6A6, TJP2, NSF, ENO2, ABCG4, NRXN2, TMEM138, NTRK2, GUCA1A, PDE6G, IDI2, PGGT1BP1, PDE6D, CPLX3, AP3M2, SLC12A5,
GRK7, ESRRB, SYP, TUB, PLCD4, NCOA1, ESPN, TMEM237, TULP1, RGS9BP, LRTM2, NRL, PDE6C, SLC39A5, KRT222, DDC, GRIK1, C1QL2, SLC24A4, CAMK2B, CDS1, OR13J1, DRD5, KCNJ10, MAP2,
KCND3, GABRG1, PPP1R3F, NEURL1, DNM3, CD5, TRBV5-4, GRTP1, ANKRD33, PDE6B, UBE2QL1, SNAP91, SNAP25, UNC13C, SPEF1, HS6ST1, SYT1, NGB, OPN1LW, BBS12, CNGB1, AGT, SLC15A3, NAPB, PANK4,
GPR152, PCSK2, RP11-169I9.2, PLCH2, LIX1, DRD2, RAX2, CNKSR2, AC073464.4, POU6F1, AGAP1, CAMK2G, LRRC24, GLMN, CFC1, USP2, PCP2, PTPRU, MEF2C, ABLIM2, VPS37A, KCNB1, MTUS1, RP11-23J9.3, DNM1,
CNN2P8, SPOCK2, KCNH2, SNCB, PLEKHB1, HDC, CKB, GRK1, CYMP, KCNA5, GNB5, FAM222A, SH3GL2, REEP2, CA2, SERF1B, KAT5, RP11-403I13.4, ATP1A3, ALMS1, GPR158, BICRAL, MAPK4, TMEM221, SMIM24,
SPHKAP, EIF4E1B, RS1, PCSK1, USH1C, MARCHF9, KCNJ14, CNNM4, GAD2, RP11-4K3__A.3, GUCY2D, BBS4, OPN1MW3, OR6B3, SPOCK3, CHRNB2, PRCD, ZNF483, CARTPT, CCDC136, BBOF1, DTNBP1, OXR1, GBA2, FAM120B,
TRAJ35, CDC42EP4, PLCXD2, RASGRF1, KLHL11, PGBD5, ABHD10, SAMD8, PLEKHM3, FMN1, SMIM45, JMJD1C, FAM78A, BBS7, NEBL, CNTNAP2, ATXN1, ROM1, SCG2, CDKL2, PRPH2, SPINK4, PLA2G4C, CACNB2, CTBP2,
JPH3, NXNL1, PTPRN2, RTBDN, MC4R, MAP7, MOAP1, CHD5, TCEAL6, KCNIP2, FRMPD1, ATP6V0A1, CMTM5, TACR3, SAMD11, ROGDI, ZPBP, SSTR3, AKAP11, MTMR7, TMEM132C, RP1L1, RHO, GNAT2, ANO2,
KBTBD4, TSPAN7, MCUR1, GPATCH11, RP11-476I15.5, MEGF11, GRIA3, THSD7B, TRAJ40, DYNC1I1, CLCN4, SLC24A2, KCNJ9, DNAJC27, FAM76A, FAIM2, VAX2, NGRN, WDR17, CNST, KCNK9, SLC6A9, C15orf61, ZNF385B, LHFPL3
